HLF (HLF transcription factor, PAR bZIP family member)
Homo sapiens, ChEA3 tissue library, all tissues

Content: genes co-expressed with the factor in samples of this tissue

Co-expressed genes (300):
ITIH2, IGFBP1, AHSG, BPIFB2, SERPIND1, GPC3, AGT, MATN3, APOH, ITIH3, TF, APOB, RELN, SERPINF2, F5, SEMA4G, A2M, ASGR1, ASGR2, DHRS2, PEG3, C5, SERPINA7, DUSP9, SERPINA11,
UGT2B10, MST1P2, F2, APOM, SERPINA5, CFI, C2, AMBP, SLC13A5, NOTUM, ABCC2, COL27A1, FGL1, ADGRG6, SMLR1, PROC, CP, C2orf72, RPS6KA3, C4A, ALB, SNTB1, F11, FREM1, NOMO1,
NKD1, CRLF1, PIGZ, ACSS3, C3, SERPINA1, RP11-903H12.5, TMEM181, ISM2, C4B_2, ACSL4, SLC22A31, RP11-404G16.2, FMO5, CCDC183, NOMO2, EML4, APOA2, MAN1A1, SEC23A, NR0B2, DQX1, TGFBR3, SLC39A14, SOAT2,
ELP1, PAH, IGF2, GLUD1, SP5, SLC17A9, RAB17, ATRN, FABP1, HNMT, AGFG2, FGFR4, HYAL1, EHBP1, MLXIPL, SERPINF1, MST1, SERPINA3, MBNL3, PRODH2, GPT2, ADH6, SLC5A9, LGR5, CRYAA,
HNF4A, FGG, TM9SF4, ODAM, HGD, ETV4, VWCE, EPO, IGSF1, KLB, BCL2L2, F10, ALDH4A1, FTCD, ABCG5, UGT2B27P, A1CF, CLSTN3, G6PC1, RRBP1, PIPOX, FGA, SELENOP, ACSL3, PHKA2,
ERBB3, AFP, ACADSB, SLC23A2, CHRD, ABCC6P1, DGKK, AC005077.14, NR5A1, HPN, TM4SF5, SLC38A3, ROCK2, UNC93A, SNX5, FMNL2, TP53INP2, ABCC6, FBXO31, RP11-407N17.3, VSNL1, CHDH, RTKN, RNF128, TRIM15,
GK, EPB41L1, RASGRF2, ASPSCR1, PEBP1, PCYT2, RP5-1187M17.10, GJB1, NGEF, AGMAT, MTSS2, VIL1, SLC17A2, UGT2A3, CAMK2N1, PCSK6, SLC26A6, KHNYN, KANK1, FBXO2, FGFR3, PKP4, PLCB1, CDK18, SORT1,
ANG, TMEM123, CPB2, SNAP25, SV2B, F7, CPLX2, HGFAC, RHBG, PRKAB2, NEU4, FRAS1, CFB, ENPP1, POR, PCSK9, RNASE4, TAB3, VPS54, APOC4-APOC2, MYRF, GMDS, ORM2, SNORC, CEACAM1,
NID1, FGB, STAU1, KCNJ10, ATP2B2, SLC12A5, SLC1A2, ORMDL3, GCKR, KCNJ9, C1orf115, PLOD2, ANGPTL8, CAMK2A, DCDC2, KARS1P2, SSUH2, IDS, PPP2R2C, SPTBN1, SLC38A2, HPD, CBX7, LRP5, CCK,
SYP, NPAS2, KLHL14, TJP2, PLD1, SYN2, SMARCA1, NPC1L1, SLC12A4, FILIP1L, RNF43, CHN1, INSIG2, RAP1GAP, PDPK1, PACSIN1, SLC17A7, NR1H4, CREG2, NPTX1, PGC, SLC6A8, PHYHIP, FAIM2, H1-0,
TEF, TPPP, KIF5A, PAQR6, SLC6A17, RAB42, NOP9, LYNX1, NAPB, DNAJC6, PLCG1, SSC4D, GRIN1, RBFOX1, ARSL, LGI3, HABP4, GIPC2, PHF10, PPP3R1, CIDEB, SEZ6L2, SYNJ2, MST1L, CPN1,
STX1B, ENTPD2, ST6GAL1, KCNA2, TGOLN2, RP11-146E13.5, SCAMP5, CX3CL1, SYN1, ERMP1, SERPINA4, PROS1, RAPGEF5, SLC6A11, MIMS2, FBXL16, RASGRF1, GABRD, HPR, HNF1A, NCDN, CALM3, NPM2, EPDR1, PCYOX1
